Organism: Bos taurus
Source: Gene Ontology annotations
Aspect: biological process
Evidence codes: IDA direct assay

Genes annotated directly (1):
- GUCA1A: involved in, IDA PMID:26703466

GO term: positive regulation of guanylate cyclase activity
Any process that activates or increases the frequency, rate or extent of guanylate cyclase activity.
Identifier: GO:0031284
Synonyms: up regulation of guanylate cyclase activity; up-regulation of guanylate cyclase activity; upregulation of guanylate cyclase activity
Parent terms: is a positive regulation of cyclase activity; is a positive regulation of lyase activity; is a positive regulation of purine nucleotide biosynthetic process
